# 1-alkenylglycerophosphoethanolamine O-acyltransferase activity

Organism: Bos taurus
Source: Gene Ontology annotations
Aspect: molecular function
Evidence codes: IEA electronic annotation

Catalysis of the reaction: 1-alkenylglycerophosphoethanolamine + acyl-CoA = 1-alkenyl-2-acyl-glycerophosphoethanolamine + CoA.

Genes annotated directly (1):
- LPCAT3 (lysophosphatidylcholine acyltransferase 3): enables, IEA

Identifier: GO:0047166
Parent terms: is a acyltransferase activity, transferring groups other than amino-acyl groups
